Deep-layer cortical plate, Brain
Homo sapiens, singleCellBase

Papers: Electrophysiological Maturation of Cerebral Organoids Correlates with Dynamic Morphological and Cellular Development
Tissue: Brain

Markers, PMID 32976764 (1):
BCL11B
